Organism: Homo sapiens
Source: Harmonizome dataset HMDB Metabolites of Enzymes
Set type: metabolite
Association: protein-metabolite associations by manual literature curation
Measurement: association by literature curation

Genes (30):
APOC2, CEL, CES1, CPT1A, CPT1B, CPT2, DGAT1, DGAT2, GPAT3, LIPA, LIPC, LIPE, LIPF, LIPG, LPL, MGLL, MOGAT1, MOGAT2, MOGAT3, MTTP, P4HB, PLB1, PLIN4, PNLIP, PNLIPRP1,
PNLIPRP2, PNLIPRP3, PNPLA2, PNPLA3, PNPLA4

Gene list: TG(16:0/16:0/18:0)[iso3]
Link: http://www.hmdb.ca/metabolites/HMDB05357
